# lactate catabolic process

Organism: Drosophila melanogaster
Source: Gene Ontology annotations
Aspect: biological process
Evidence codes: IDA direct assay; ISS sequence or structural similarity

The chemical reactions and pathways resulting in the breakdown of lactate.

Genes annotated directly (2):
- CG13334 (uncharacterized protein): involved in, ISS
- Ldh (Lactate dehydrogenase): involved in, IDA PMID:6819859

Identifier: GO:1903457
Synonyms: lactate breakdown; lactate catabolism; lactate degradation
Parent terms: is a lactate metabolic process; is a monocarboxylic acid catabolic process
